Organism: Homo sapiens
Source: Enrichr library Rummagene transcription factors
Set type: gene sets mined from supplementary tables of open-access papers
Resource: https://rummagene.com/

Genes (9):
- ULK4 (unc-51 like kinase 4)
- ARIH2 (ariadne RBR E3 ubiquitin protein ligase 2)
- LRRFIP2 (LRR binding FLII interacting protein 2)
- TGM4 (transglutaminase 4)
- CCDC12 (coiled-coil domain containing 12)
- ZMYND10 (zinc finger MYND-type containing 10)
- IQSEC1 (IQ motif and Sec7 domain ArfGEF 1)
- ALS2CL (ALS2 C-terminal like)
- RBM5 (RNA binding motif protein 5)

Set: PMC10361959-41419 2023 5985 MOESM1 ESM.pdf-185-THRB-AS1 THRB
Study: PMC10361959
